Organism: Homo sapiens
Source: Enrichr library BioPlex 2017
Set type: proteins that physically interact with the named protein or belong to its complex
Resource: http://bioplex.hms.harvard.edu/

Genes (10):
C18ORF21, GLMP, NPM1, POP4, RBM4, RBM4B, RPP21, RPP25, RPP30, TOR1AIP2

Set: RPP38
